Organism: Drosophila melanogaster
Source: Gene Ontology annotations
Aspect: molecular function
Evidence codes: IDA direct assay

Genes annotated directly (1):
- gce (germ cell-expressed bHLH-PAS): enables, IDA PMID:26161662

GO term: juvenile hormone binding
Binding to a juvenile hormone, a sesquiterpenoid derivative that function to maintain the larval state of insects at molting and that may be required for other processes, e.g. oogenesis.
Identifier: GO:0005500
Parent terms: is a isoprenoid binding; is a hormone binding
